Odontome
Homo sapiens, DisGeNET, all sources

UMLS: C0524730
Class: Congenital Abnormality

Score 0.3 or more (10):
RUNX2, FGFR2, LRP4, MSX1, PAX6, PITX2, TBX3, TMCO1, ANKH, SLC39A13
